microRNA set: GPR37L1
Species: Homo sapiens
Database: miEAA, miRTarBase mature

microRNAs (35):
- hsa-miR-1225-3p
- hsa-miR-1233-3p
- hsa-miR-1827
- hsa-miR-2276-5p
- hsa-miR-3183
- hsa-miR-335-5p
- hsa-miR-3613-3p
- hsa-miR-3664-3p
- hsa-miR-371b-5p
- hsa-miR-373-5p
- hsa-miR-4467
- hsa-miR-4485-3p
- hsa-miR-4649-3p
- hsa-miR-4668-5p
- hsa-miR-4722-5p
- hsa-miR-4723-3p
- hsa-miR-4730
- hsa-miR-4768-3p
- hsa-miR-510-5p
- hsa-miR-512-5p
- hsa-miR-5197-3p
- hsa-miR-574-5p
- hsa-miR-616-5p
- hsa-miR-642a-5p
- hsa-miR-6769b-3p
- hsa-miR-6770-3p
- hsa-miR-6778-3p
- hsa-miR-6807-5p
- hsa-miR-6817-3p
- hsa-miR-6840-3p
- hsa-miR-6873-3p
- hsa-miR-6892-3p
- hsa-miR-7110-3p
- hsa-miR-7160-5p
- hsa-miR-873-5p
